Gene set: keratosis
Species: Homo sapiens
Database: Enrichr library OMIM Expanded
Set type: genes associated with a disease
Resource: http://www.omim.org/downloads

Genes (83):
- ADCY1 (adenylate cyclase 1)
- ADCY2 (adenylate cyclase 2)
- ADCY5 (adenylate cyclase 5)
- ADORA2A (adenosine A2a receptor)
- ADRB2 (adrenoceptor beta 2)
- AHR (aryl hydrocarbon receptor)
- AIP (AHR interacting HSP90 co-chaperone)
- AKAP13 (A-kinase anchoring protein 13)
- APC (APC regulator of Wnt signaling pathway)
- ARHGEF4 (Rho guanine nucleotide exchange factor 4)
- ARNT (aryl hydrocarbon receptor nuclear translocator)
- AXIN2 (axin 2)
- BUB1 (BUB1 mitotic checkpoint serine/threonine kinase)
- CAV1 (caveolin 1)
- CAV3 (caveolin 3)
- CCND1 (cyclin D1)
- CDK1 (cyclin dependent kinase 1)
- CDX2 (caudal type homeobox 2)
- CEBPA (CCAAT enhancer binding protein alpha)
- CGA (glycoprotein hormones, alpha polypeptide)
- CREB1 (cAMP responsive element binding protein 1)
- CREBBP (CREB binding lysine acetyltransferase)
- CRHR1 (corticotropin releasing hormone receptor 1)
- CSNK2A1 (casein kinase 2 alpha 1)
- CSNK2A2 (casein kinase 2 alpha 2)
- CTBP1 (C-terminal binding protein 1)
- CTNNB1 (catenin beta 1)
- CXCR2 (C-X-C motif chemokine receptor 2)
- DRD1 (dopamine receptor D1)
- DRD2 (dopamine receptor D2)
- DSP (desmoplakin)
- EGFR (epidermal growth factor receptor)
- EP300 (EP300 lysine acetyltransferase)
- FOS (Fos proto-oncogene, AP-1 transcription factor subunit)
- FUS (FUS DNA/RNA binding protein)
- GIPC1 (GIPC PDZ domain containing family member 1)
- GNAI2 (G protein subunit alpha i2)
- GNAQ (G protein subunit alpha q)
- GNAS (GNAS complex locus)
- GTF2B (general transcription factor IIB)
- HDAC2 (histone deacetylase 2)
- HMGA2 (high mobility group AT-hook 2)
- HNF1A (HNF1 homeobox A)
- HNF1B (HNF1 homeobox B)
- HNF4A (hepatocyte nuclear factor 4 alpha)
- HSP90AA1 (heat shock protein 90 alpha family class A member 1)
- IGF1R (insulin like growth factor 1 receptor)
- IQGAP1 (IQ motif containing GTPase activating protein 1)
- JAK1 (Janus kinase 1)
- JAK2 (Janus kinase 2)
- KPNA2 (karyopherin subunit alpha 2)
- KPPP
- KRT1 (keratin 1)
- LHB (luteinizing hormone subunit beta)
- LHCGR (luteinizing hormone/choriogonadotropin receptor)
- MEN1 (menin 1)
- NCOR2 (nuclear receptor corepressor 2)
- NFKB1 (nuclear factor kappa B subunit 1)
- NHERF1 (NHERF family PDZ scaffold protein 1)
- NR2F1 (nuclear receptor subfamily 2 group F member 1)
- OPRD1 (opioid receptor delta 1)
- PIK3CA (phosphatidylinositol-4,5-bisphosphate 3-kinase catalytic subunit alpha)
- PIK3R1 (phosphoinositide-3-kinase regulatory subunit 1)
- PLAG1 (PLAG1 zinc finger)
- POU2F1 (POU class 2 homeobox 1)
- PPARA (peroxisome proliferator activated receptor alpha)
- PPP2CA (protein phosphatase 2 catalytic subunit alpha)
- PRKACA (protein kinase cAMP-activated catalytic subunit alpha)
- PTGIR (prostaglandin I2 receptor)
- PTK2 (protein tyrosine kinase 2)
- PTPN13 (protein tyrosine phosphatase non-receptor type 13)
- PTPRK (protein tyrosine phosphatase receptor type K)
- PTPRU (protein tyrosine phosphatase receptor type U)
- RELA (RELA proto-oncogene, NF-kB subunit)
- RGS18 (regulator of G protein signaling 18)
- SAT1 (spermidine/spermine N1-acetyltransferase 1)
- SMAD1 (SMAD family member 1)
- STAT3 (signal transducer and activator of transcription 3)
- TFAP2A (transcription factor AP-2 alpha)
- THRA (thyroid hormone receptor alpha)
- TSHB (thyroid stimulating hormone subunit beta)
- TSHR (thyroid stimulating hormone receptor)
- VIPR1 (vasoactive intestinal peptide receptor 1)
